Compounds and their targets, Probes & Drugs
Organism: Homo sapiens

PD190159: SCN9A (biochemical pActivity 6.34)
PD191960: SCN9A (biochemical pActivity 6.34; cellular pActivity 6.34); SCN5A (biochemical pActivity 4.85; cellular pActivity 4.85)
PD190526: SCN9A (biochemical pActivity 6.34; cellular pActivity 6.34); SCN5A (biochemical pActivity 5.34; cellular pActivity 5.64)
PD192271: SCN9A (biochemical pActivity 6.34; cellular pActivity 6.34); SCN5A (biochemical pActivity 5.76; cellular pActivity 5.76)
PD190769: SCN9A (biochemical pActivity 6.35)
PD190770: SCN9A (biochemical pActivity 6.35)
PD191056: SCN9A (biochemical pActivity 6.35)
PD191178: SCN9A (biochemical pActivity 6.35)
PD191295: SCN9A (biochemical pActivity 6.35)
PD189838: SCN9A (biochemical pActivity 6.35; cellular pActivity 6.35)
PD190317: SCN9A (biochemical pActivity 6.35; cellular pActivity 6.35)
PD192278: SCN9A (biochemical pActivity 6.35; cellular pActivity 6.35)
PD189742: SCN9A (biochemical pActivity 6.35; cellular pActivity 6.35); KCNH2 (cellular pActivity 4.7)
PD192033: SCN9A (biochemical pActivity 6.36)
PD189214: SCN9A (biochemical pActivity 6.36; cellular pActivity 6.36)
PD189870: SCN9A (biochemical pActivity 6.36; cellular pActivity 6.36)
PD192320: SCN9A (biochemical pActivity 6.36; cellular pActivity 6.36)
PD191819: SCN9A (biochemical pActivity 6.36; cellular pActivity 6.36); SCN5A (biochemical pActivity 5.14; cellular pActivity 5.14)
PD190026: SCN9A (biochemical pActivity 6.36; cellular pActivity 6.36); SCN5A (biochemical pActivity 5.1; cellular pActivity 5.09)
PD190395: SCN9A (biochemical pActivity 6.36; cellular pActivity 6.36); SCN5A (biochemical pActivity 6.3; cellular pActivity 6.3); KCNH2 (biochemical pActivity 6.37)
PD189953: SCN9A (biochemical pActivity 6.37)
PD190548: SCN9A (biochemical pActivity 6.37)
PD191177: SCN9A (biochemical pActivity 6.37)
PD191184: SCN9A (biochemical pActivity 6.37)
PD191189: SCN9A (biochemical pActivity 6.37)
PD191412: SCN9A (biochemical pActivity 6.37)
PD189950: SCN9A (biochemical pActivity 6.37); CYP2C9 (biochemical pActivity 5.05)
PD189822: SCN9A (biochemical pActivity 6.37; cellular pActivity 6.37)
PD189864: SCN9A (biochemical pActivity 6.37; cellular pActivity 6.37)
PD189443: SCN9A (biochemical pActivity 6.38)
PD190555: SCN9A (biochemical pActivity 6.38)
PD190556: SCN9A (biochemical pActivity 6.38)
PD191064: SCN9A (biochemical pActivity 6.38)
PD189961: SCN9A (biochemical pActivity 6.39)
PD191188: SCN9A (biochemical pActivity 6.39)
PD191411: SCN9A (biochemical pActivity 6.39)
PD189361: SCN9A (biochemical pActivity 6.39; cellular pActivity 6.39)
PD189836: SCN9A (biochemical pActivity 6.3; cellular pActivity 6.3)
PD191908: SCN9A (biochemical pActivity 6.3; cellular pActivity 6.3)
PD190348: SCN9A (biochemical pActivity 6.3; cellular pActivity 6.3); SCN5A (biochemical pActivity 4.7; cellular pActivity 4.7)
